Organism: Homo sapiens
Source: Harmonizome dataset Pathway Commons Protein-Protein Interactions
Set type: interacting protein
Association: protein-protein associations from low-throughput or high-throughput protein-protein interaction data
Measurement: association by data aggregation

Genes (9):
- EPS8 (EGFR pathway substrate 8, signaling adaptor)
- HDAC4 (histone deacetylase 4)
- MLLT1 (MLLT1 super elongation complex subunit)
- NRF1 (nuclear respiratory factor 1)
- NUCLEOLIN (nucleolin multifunctional protein)
- RFX5 (regulatory factor X5)
- RFXANK (regulatory factor X associated ankyrin containing protein)
- SMARCA4 (SWI/SNF related BAF chromatin remodeling complex subunit ATPase 4)
- SNU13 (small nuclear ribonucleoprotein 13)

Set: RFXAP
regulatory factor X-associated protein. Major histocompatibility (MHC) class II molecules are transmembrane proteins that have a central role in development and control of the immune system. The protein encoded by this gene, along with regulatory factor X-associated ankyrin-containing protein and regulatory factor-5, forms a complex that binds to the X box motif of certain MHC class II gene promoters and activates their transcription. Once bound to the promoter, this complex associates with the non-DNA-binding factor MHC class II transactivator, which controls the cell type specificity and inducibility of MHC class II gene expression. Mutations in this gene have been linked to bare lymphocyte syndrome type II, complementation group D. Transcript variants utilizing different polyA signals have been found for this gene. [provided by RefSeq, Jul 2008] (NCBI Entrez Gene Database, 5994)
Link: http://www.ncbi.nlm.nih.gov/gene/5994
